# Abnormal Ion Homeostasis MP:0001765

Organism: Mus musculus
Source: Enrichr library MGI Mammalian Phenotype Level 4 2024
Set type: genes associated with a phenotype
Resource: http://www.informatics.jax.org/

Genes (12):
Acot12, Ank, Atp7a, Cftr, Epb42, Kcnj6, Nr3c2, P2ry2, Slc4a4, Slc6a8, Tfap2b, Tsc22d3
